Organism: Homo sapiens
Source: MSigDB 2026.2.Hs, Human Phenotype Ontology

Members (1088):
AARS1, AARS2, AASS, ABAT, ABCA5, ABCA7, ABCB7, ABCD1, ACSF3, ACTB, ACTL6B, ADA2, ADAMTS13, ADAMTSL4, ADD3, ADGRL1, ADGRV1, ADH1C, ADH5, ADNP, AFG3L2, AGK, AGO1, AGO2, AHCY,
AIFM1, AKT1, ALAD, ALDH18A1, ALDH3A2, ALDH4A1, ALG13, ALKBH8, ALMS1, ALS2, AMACR, AMOTL1, ANAPC1, ANG, ANKRD11, ANKRD17, ANXA11, AP2M1, AP3B2, AP5Z1, APC2, APOE, APOL2, APP, APTX,
AQP4, ARHGEF15, ARID2, ARL6, ARL6IP6, ARMC5, ARPC4, ARSA, ARVCF, ASAH1, ASCC3, ASL, ASPM, ASPNAT, ATM, ATN1, ATP10A, ATP13A2, ATP1A2, ATP1A3, ATP6V0A1, ATP6V0A2, ATP6V1A, ATP6V1E1, ATP7B,
ATP9A, ATR, ATRIP, ATRX, ATXN1, ATXN10, ATXN2, ATXN3, ATXN7, ATXN7L3, ATXN8OS, AUH, AUTS2, B3GALNT2, BAP1, BAZ1B, BBIP1, BBS1, BBS10, BBS12, BBS2, BBS4, BBS5, BBS7, BBS9,
BCKDK, BCL11A, BCORL1, BCR, BDNF, BMPR1A, BRAF, BRCA2, BRD4, BRPF1, BSCL2, BUD23, C19orf12, C4A, C9orf72, CABP4, CACHD1, CACNA1A, CACNA1B, CACNA1C, CACNA1G, CACNA1H, CACNA2D1, CAMTA1, CAPRIN1,
CARS1, CARS2, CASP2, CBL, CBLIF, CC2D1A, CCM2, CCNF, CCR1, CDC42BPB, CDH11, CDH2, CDH23, CDK19, CDK8, CDKN1B, CDKN1C, CDKN2B, CDON, CELF2, CENPE, CEP152, CEP19, CEP290, CEP295,
CEP63, CERS1, CFAP20, CFAP410, CFAP418, CFAP43, CFH, CFHR1, CFHR3, CHCHD10, CHCHD2, CHD2, CHD3, CHD5, CHD7, CHD8, CHEK2, CHI3L1, CHMP2B, CHRM3, CHRNA2, CHRNA4, CHRNA7, CHRNB2, CHRNG,
CIC, CISD2, CLCF1, CLIP2, CLMP, CLN3, CLN5, CLN6, CLN8, CLTC, CMPK2, CNBP, CNKSR2, CNTNAP2, COA3, COASY, COG2, COL4A1, COMT, COQ2, COQ4, COQ5, COQ7, CORO1A, COX6B1,
CP, CPA6, CPAP, CPLX1, CPOX, CPT1C, CRBN, CREBBP, CRH, CRIPTO, CRKL, CRLF1, CRPPA, CSF1R, CSGALNACT1, CSNK2A1, CST3, CSTB, CTC1, CTCF, CTDP1, CTNS, CTSA, CTSD, CTSF,
CTSH, CUBN, CUX2, CYC1, CYFIP2, CYLD, CYP27A1, CYP2U1, CYP7B1, DALRD3, DAO, DAOA, DARS2, DCAF17, DCC, DCDC2, DCTN1, DCX, DDB1, DDB2, DEPDC5, DGUOK, DHCR7, DHDDS, DHTKD1,
DISP1, DLAT, DLG3, DLL1, DMD, DMPK, DNA2, DNAJC12, DNAJC13, DNAJC21, DNAJC3, DNAJC30, DNAJC5, DNAJC6, DNM1, DNM1L, DNMT1, DPH1, DPH2, DPYS, DRD3, DRD4, DRD5, DSG4, DTNA,
DYM, DYNC1I2, DYRK1A, DZIP1L, EBF3, ECM1, EDN3, EEF1A2, EEFSEC, EFL1, EHMT1, EIF2AK1, EIF2B1, EIF2B2, EIF2B5, EIF4A2, EIF4G1, EIF4H, ELFN1, ELN, EMC10, EP300, EPCAM, EPG5, EPM2A,
ERAP1, ERBB4, ERCC2, ERCC3, ERCC4, ERCC5, ERCC6, ERCC8, ERF, ERLIN1, FA2H, FANCD2, FANCL, FAS, FBN1, FBXO11, FBXO28, FBXO7, FERRY3, FGD1, FGF12, FGF13, FGF14, FGF8, FGFR1,
FGFR3, FIG4, FKBP6, FKRP, FKTN, FLG, FLI1, FLNA, FMR1, FOCAD, FOXG1, FOXH1, FOXP1, FOXP2, FRYL, FTH1, FTL, FUCA1, FUS, FZR1, GABBR1, GABBR2, GABRA1, GABRA2, GABRA5,
GABRB2, GABRB3, GABRD, GABRG2, GALC, GALK1, GALT, GAS1, GATA4, GATM, GBA1, GBA2, GBE1, GCDH, GCH1, GDAP2, GDF3, GDF5, GDF6, GDNF, GIGYF2, GJB2, GJC2, GLA, GLB1,
GLE1, GLI2, GLRX5, GLT8D1, GLUD1, GM2A, GMPPB, GNA11, GNAQ, GNAS, GNB1, GNB5, GNE, GNPTAB, GON7, GOSR2, GP1BB, GPC4, GPRC5B, GRIA1, GRIA4, GRID2, GRIK2, GRIN2A, GRIN2D,
GRN, GSN, GTF2I, GTF2IRD1, GTF2IRD2, GTF3C3, GTPBP3, H4C5, HADH, HCN1, HCRT, HDAC4, HDAC8, HDC, HEPACAM, HERC2, HEXA, HEXB, HGSNAT, HIBCH, HIRA, HIVEP2, HLA-B, HLA-DQB1, HLA-DRB1,
HMBS, HMGA2, HNF4A, HNRNPA1, HNRNPA2B1, HNRNPC, HNRNPH2, HNRNPK, HNRNPR, HOXA2, HPD, HSD17B10, HSPG2, HTR2A, HTRA1, HTRA2, HTT, IARS2, IBA57, IDUA, IFNG, IFNGR1, IFT172, IFT27, IFT74,
IGF1, IGF2, IKBKG, IL10, IL12A, IL12A-AS1, IL23R, IQSEC1, IRAK1, IRF6, ITM2B, ITPR1, IVD, JAM2, JARID2, JMJD1C, JPH3, JRK, KARS1, KAT5, KAT8, KCNA2, KCNA4, KCNB1, KCNC1,
KCNC2, KCNC3, KCND3, KCNH5, KCNK3, KCNN2, KCNQ2, KCNQ3, KCNT1, KCTD7, KDM1A, KDM2B, KDM3B, KDM4B, KDM6B, KICS2, KIF11, KIF14, KIF1C, KIF5A, KLRC4, KMT2A, KMT2B, KMT5B, KPNA3,
KRAS, KRIT1, KRT81, KRT83, KRT86, L1CAM, LAGE3, LAMA1, LAMA2, LAMB1, LAMP2, LARGE1, LARS2, LBX1, LGI3, LHCGR, LIG3, LIMK1, LMAN2L, LMNB1, LRP12, LRPPRC, LRRC7, LRRK2, LTBP4,
LYST, LZTFL1, MAB21L1, MADD, MAG, MAGEL2, MAN2B1, MAOA, MAP1B, MAP2K1, MAPK1, MAPK10, MAPT, MARK2, MARS2, MATR3, MAU2, MBD5, MBTPS2, MCOLN1, MCTP2, MDGA2, MECP2, MED12, MED12L,
MED13, MED16, MEFV, MEN1, MEOX1, METTL27, MFN2, MFSD8, MICOS13, MID1, MKKS, MKRN3, MKS1, MLC1, MLH1, MLXIPL, MMACHC, MME, MOG, MPO, MPV17, MRPL39, MSH2, MSH6, MT-ATP6,
MT-ATP8, MT-CO1, MT-CO2, MT-CO3, MT-CYB, MT-ND1, MT-ND4, MT-ND5, MT-ND6, MT-RNR1, MT-TC, MT-TE, MT-TF, MT-TH, MT-TK, MT-TL1, MT-TL2, MT-TP, MT-TQ, MT-TS1, MT-TS2, MT-TT, MT-TV, MT-TW, MTFMT,
MTHFR, MTOR, MTRFR, MUTYH, MYD88, MYH3, MYO1H, MYORG, MYT1L, NAA15, NAA60, NAGA, NAGLU, NAGS, NAV3, NAXE, NBEA, NBN, NCF1, NDP, NDUFA1, NDUFA6, NECAP1, NEFH, NEFL,
NEK1, NEXMIF, NF1, NF2, NFIA, NFIB, NHLRC1, NIN, NIPA1, NIPA2, NIPBL, NIT1, NKAP, NKX2-1, NKX6-2, NLGN1, NODAL, NOP56, NOTCH2NLC, NOTCH3, NPAP1, NPAT, NPC1, NPC2, NPHP1,
NPRL2, NPRL3, NPTX1, NR2F1, NR3C1, NR4A2, NRAS, NSD1, NSMCE2, NSUN6, NTRK1, NTRK2, NUP107, NUP133, NUP85, NUS1, OCA2, OCRL, ODC1, OPA1, OPA3, OPHN1, OPTN, OSGEP, OTC,
P2RY11, PABPN1, PACS2, PAH, PAK3, PANK2, PARK7, PARS2, PCDH19, PCGF2, PCNT, PDCD10, PDE10A, PDE11A, PDGFB, PDGFRB, PDHA1, PDZD8, PEX1, PEX10, PEX11B, PEX12, PEX13, PEX14, PEX16,
PEX19, PEX2, PEX26, PEX3, PEX5, PEX6, PFN1, PHF21A, PHIP, PHOX2B, PI4KA, PIDD1, PIEZO2, PIGA, PIK3CA, PINK1, PKHD1, PLA2G6, PLAA, PLAG1, PLAU, PLCB1, PLCH1, PLEKHG4, PLK4,
PLP1, PMPCA, PMS1, PMS2, PNKP, PNPLA6, PNPT1, PODXL, POGZ, POLA1, POLD1, POLE, POLG, POLG2, POLR3A, POLR3K, POMGNT1, POMT1, POMT2, PORCN, POU4F1, PPFIA3, PPIB, PPM1D, PPP1R12A,
PPP1R21, PPP2CA, PPP2R2B, PPP2R5C, PPP3CA, PPT1, PRDM8, PRDX1, PRICKLE1, PRKAR1A, PRKAR1B, PRKCG, PRKD1, PRKN, PRKRA, PRMT7, PRNP, PRORP, PRPH, PRR12, PRRT2, PSAP, PSEN1, PSEN2, PSMB1,
PTCH1, PTCHD1, PTEN, PTPN22, PTRHD1, PTS, PURA, PUS7, PWAR1, PWRN1, QDPR, RAB27A, RAB32, RAB39B, RAB3A, RAD21, RAI1, RBBP8, RBM12, RBM28, REEP2, REL, RERE, RFC2, RFX7,
RHOBTB2, RIC1, RIN2, RMRP, RNASEH1, RNF216, RNU2-2, RNU4-2, RNU4ATAC, ROBO3, ROGDI, RPL17, RPS20, RPS6KC1, RREB1, RRM1, RRM2B, RRP12, RSRC1, RTN4R, RYR1, SAMD9L, SAT1, SATB1, SATB2,
SBDS, SCAPER, SCARB2, SCLT1, SCN1A, SCN1B, SCN2A, SCN3A, SCN8A, SCN9A, SCO2, SDCCAG8, SDHA, SDHAF1, SDHB, SDHD, SEC24C, SECISBP2, SEMA3E, SEMA4A, SERPINI1, SETBP1, SETD1A, SETD5, SGPL1,
SGSM3, SH2B1, SH3KBP1, SHH, SHMT2, SHOC2, SIGMAR1, SIM1, SIN3A, SIN3B, SIX3, SKIC3, SLC12A5, SLC13A1, SLC13A3, SLC13A5, SLC18A2, SLC19A3, SLC1A2, SLC1A3, SLC20A2, SLC22A5, SLC25A13, SLC25A15, SLC25A22,
SLC25A36, SLC25A4, SLC2A1, SLC2A3, SLC32A1, SLC37A4, SLC38A3, SLC39A14, SLC44A1, SLC6A1, SLC6A11, SLC6A19, SLC6A8, SLC7A6OS, SLC7A7, SLC9A6, SLC9A7, SLF2, SLITRK1, SMARCA2, SMARCB1, SMARCE1, SMC1A, SMC3, SMC5,
SMO, SMPD1, SNCA, SNCAIP, SNCB, SNORD115-1, SNORD116-1, SNORD118, SNRPN, SOBP, SOD1, SORD, SORL1, SOST, SOX5, SOX6, SPART, SPAST, SPEN, SPG11, SPG21, SPG7, SPP1, SPR, SPRED1,
SPTAN1, SPTBN1, SPTBN2, SPTLC1, SPTLC2, SQSTM1, SRCAP, SRPK3, SRPX2, SRRM2, STAG2, STARD7, STAT4, STEEP1, STIL, STS, STUB1, STX1A, STX1B, SUCLG1, SUFU, SUMF1, SUPT16H, SYN2, SYNE1,
SYNGAP1, SYNJ1, SZT2, TAF1, TAF15, TANC2, TAOK1, TARDBP, TBC1D23, TBC1D24, TBCB, TBCK, TBK1, TBL1X, TBL2, TBP, TBX1, TBX2, TERT, TET3, TFE3, TGFBR2, TGIF1, THAP11, THRB,
TIA1, TIAM1, TIMM8A, TIMMDC1, TINF2, TK2, TKT, TLK2, TLR3, TLR4, TMCO1, TMEM106B, TMEM163, TMEM240, TMEM270, TMEM67, TNFSF4, TNIK, TNPO2, TNRC6B, TOMM40, TOP3A, TP53, TP53RK, TPH2,
TPRKB, TRAF7, TRAIP, TRAK1, TRANK1, TRAPPC14, TREM2, TREX1, TRIM32, TRIO, TRMT2B, TRPM7, TSC1, TSC2, TSFM, TSHB, TSPOAP1, TTC19, TTC8, TTPA, TTR, TUBA1A, TUBA4A, TUBB2B, TUBB3,
TUBB4A, TUBG1, TWNK, TYMP, TYROBP, UBA1, UBA5, UBAC2, UBAP1, UBAP2L, UBE3A, UBE4A, UBQLN2, UBR5, UBTF, UCHL1, UFD1, UFSP2, UGGT1, UGT1A1, UNC13A, UPF3B, UQCRH, USP48, USP7,
USP8, VAMP1, VAPB, VCP, VPS13A, VPS13C, VPS35, VPS37A, VPS37D, WAC, WBP11, WDPCP, WDR4, WDR45, WDR73, WDR83OS, WFS1, WSB2, XPA, XPC, XPO1, XPR1, XRCC4, YME1L1, YRDC,
YWHAG, YWHAZ, YY1, ZBTB20, ZDHHC9, ZFX, ZFYVE26, ZIC2, ZMIZ1, ZMYM2, ZMYM3, ZNF292, ZNF365

Gene set: HP_COGNITIVE_IMPAIRMENT
Cognitive impairment. Abnormal cognition is characterized by deficits in thinking, reasoning, or remembering. []
Exact source: HP:0100543
